# Abhd10

Organism: Mus musculus
Source: miEAA, miRTarBase mature

microRNAs (2):
- mmu-miR-19b-3p
- mmu-miR-9-5p
